Gene list: KLC3
Species: Homo sapiens
Database: Harmonizome dataset NURSA Protein-Protein Interactions
Description: kinesin light chain 3. This gene encodes a member of the kinesin light chain gene family. Kinesins are molecular motors involved in the transport of cargo along microtubules, and are composed of two kinesin heavy chain (KHC) and two kinesin light chain (KLC) molecules. KLCs are thought to typically be involved in binding cargo and regulating kinesin activity. In the rat, a protein similar to this gene product is expressed in post-meiotic spermatids, where it associates with structural components of sperm tails and mitochondria. [provided by RefSeq, Jul 2008] (NCBI Entrez Gene Database, 147700)
Link: http://www.ncbi.nlm.nih.gov/gene/147700
Set type: interacting protein
Association: protein-protein associations by co-occurrence of proteins in complexes recovered using IP-MS
Measurement: protein complex by immuno-precipitation followed by mass spectrometry

Genes (2):
ESCO2, ZNF524
